HDAC4 (histone deacetylase 4)
Homo sapiens, TFLink, small- and large-scale evidence

Targets (498):
COPS2 BEND3 TK2 SEC14L1 PLAC1 NIPSNAP2 H1-4 ERC1 INSR RER1 IRF2BPL SYT7 EIF4A2 NLGN2 BMAL1 PSMF1 AK2 CTBP1 PIGV TAF5L MCM8 ADGRL1 ING1 FHIP2A RCOR2
KDM4D PECAM1 KCNN3 HDAC3 WAPL NPC1 TAF4 POFUT3 PSMD4 GABBR1 USP3 METTL26 FBXO38 RAD51AP2 ZCCHC4 TSC1 HLCS ING4 DIPK2A LRP3 NUDT16 SHLD2 KAT7 TLR5 SLC2A4
NUP88 COA1 MTMR14 STOML2 GFI1B PRR11 LZIC MAP3K8 TMEM184C SGMS1 COMMD1 TOP2A CCNL1 SLC22A4 ZNF395 HDAC9 ATRAID CDKN2A IRX5 RRAS TPM4 PKP2 AQR STX16-NPEPL1 DGKZ
DHX8 NFATC4 HNF4A ECT2 RABEP1 ANKRD23 USPL1 UBC RAB40B LRRC45 ZNFX1 MYO15B EXD3 KLF5 UPF2 U2AF2 PFDN4 ZNF609 LIG3 ENPP4 SSBP1 PROSER3 FRS2 DERPC BARHL1
PSAP CCT4 TGIF1 CDKN1A TDRD7 KIF16B STK11 RPAIN OTUD7B XBP1 SSBP2 CITED2 U2SURP ZNF451 TELO2 CLPTM1L FERRY3 XAB2 KAT6A SLC1A5 KBTBD4 H2BC12 STAU1 POLR3F GPR108
MORN1 KLF6 MCCC1 RIIAD1 ZNF486 SPRED1 AAMDC CPSF3 AP3B1 SNRNP200 VDR DZANK1 MAFA GLOD4 CENPX ACBD4 URB2 CNOT1 CA9 TBL1XR1 THADA TCF3 PRPF18 ATP2C1 EML2
AP1S3 SAXO1 KMT5B PDP2 ZMIZ1 RNF2 KCNH1 PIM1 CPSF6 RGL1 HSD17B12 THOC5 PDE12 ZMYND8 ARHGEF2 ACTR2 DENND10 GFM2 PIP4P2 RAD51AP1 LRRC14B EDIL3 WDR83OS CALM3 ACADSB
STAT1 SLX4IP MCM7 CCL3 CCL5 SLF1 INTS1 DRAP1 TRMT6 IARS2 HOXB13 RAPGEF1 FBH1 PARN RSF1 HSH2D NOXA1 GCLC KATNB1 NSA2 SSR3 PIP4K2A XPOT FOXK1 LTBP4
ANKRD16 GDAP2 INTS10 ANKRD39 FAM117A DDX1 PTPN6 SLC5A6 KLHL27 TNFRSF17 IL5 RPS7 MRM3 STX16 HSPB6 MNT CDYL H2BC4 IKZF5 ENPP3 ADD1 PADI1 ILF2 WT1 GDF5
SYMPK C2orf42 TXNDC5 WIPI1 WDCP ELP1 FAAP24 MYOM2 AIRIM PCBP3 TMEM256-PLSCR3 PUM3 EGR2 CRLF3 MCRIP2 PWWP2A NSUN4 HRAS NMNAT1 LY9 EVI2A UBIAD1 LIMK2 MYCBP2 CYP2R1
RPS14 SAP30BP MRPS17 TAF15 BRINP2 H4C1 ANXA2R BBX AP3S2 KIF1B EPRS1 HDAC5 KLF4 ARID1A CEP89 KDSR NDUFAF1 ZNF484 BUB1 GNAS SLC9A1 EPS15 ZNF280D SEC22C ATL3
FBXO31 TXNDC11 ZNF669 TEPSIN SINHCAF KLHL20 MXD3 CHD9 NCBP2 KMT2C H2AC12 XPO1 RBM45 SEPTIN9 JUN MSR1 KCTD1 RGS16 PSCA DUSP19 IGSF8 MEF2A WDR83 TARS2 SMARCD2
AURKAIP1 AFF3 RECQL5 ATP5F1E CWC15 TRIM36 GLMP CALM1 TRAF1 PTEN ZBTB35 WDR24 PET100 VEGFA PPP5D1P TYK2 CISD1 THNSL2 IRF1 POLR2D ITGB7 AKNA AIFM1 CSGALNACT2 BAZ2A
SMCO1 TIMM22 RPS26 DYM ITGB1BP1 OAT ALG10B MAP2 RBM47 GLUD1 TCF12 GRK6 MED23 ENDOV KANSL3 NOP16 NDUFS3 RRAGA KAT8 TJP3 IL10 CHCHD10 ST3GAL1 SFSWAP PHB2
POLG CAPS2 MRPS18C SLC22A23 TMEM256 MKKS FLYWCH1 TLDC2 ERCC1 FGF22 TGIF2 C11orf68 INTS4 RUNX2 MMP11 MAPKBP1 TATDN3 MXI1 ABITRAM NCBP2AS2 FSD2 GPBP1 CMSS1 RAP2B PHF1
NR1H2 ATF4 TSTD1 INO80C PDPK1 SLC66A2 OSBPL2 SELENOH STK17A RUSF1 MFAP3L NDUFAF8 BPNT1 ZNF268 TPST1 CYP51A1 KPNB1 ARID5A PAG1 SMAD4 SHB HMGB1 PTPA AP4M1 SKIL
MAP1LC3B RAP2A WDR3 NAA35 NLK SH3GL1 ZC3HAV1 ZNF689 HJV SLC33A1 GTPBP3 FAM3C CTNNB1 WASL CENPU KIAA0825 WDR31 HNRNPC PPP1R37 CDC20 EMG1 ALKBH6 TRAPPC9 NCOA7 BFAR
ZFYVE26 HEXIM2 RHOT2 PTGES NDUFV2 RBBP5 SMARCE1 SPRED2 SLX9 ANKRD24 DPP9 ATP5MG CHTF8 NEK10 FBXO11 DCP1A UTP4 VPS13D TM2D1 ZNF773 SKA2 MMP13 NMI CDCA8 PEMT
ZSCAN12 EIF2D CHD6 VCAM1 CCNI AP2A1 TIPE1 DDOST SNAPC4 CCNC NSL1 EIF4A1 ZC3H6 FAM111B ARRDC3 JRK ATN1 DENND4A EMX1 NABP2 PTGS2 CARS2 CEP250 HELQ CABLES2
CALM2 ALKBH7 IRAG2 IFNAR2 DMAP1 RASA2 CIC TRIB1 CRACDL PTPRA TMEM94 SIRT6 RECK FBXO3 STPG1 MYLIP GALK2 TRIP10 MED26 PRDM2 JCHAIN ANKRD54 UBR5
